Organism: Homo sapiens
Source: Orphanet rare diseases and associated genes

Associated genes (1):
- CD70 (CD70 molecule): disease-causing germline mutation(s), PMID:28011863 PMID:28011864 PMID:29434583

Disease: EBV-induced lymphoproliferative disease due to CD70 deficiency
A rare autosomal recessive primary immunodeficiency characterized by susceptibility to Epstein-Barr virus (EBV)-related disorders (B-cell lymphoproliferative disorders including Hodgkin lymphoma) as well as dysgammaglobulinemia and recurrent infections. Patients can present with recurrent fever, lymphadenopathy, hepatosplenomegaly, Behçet-like stomatitis, pharyngitis, tonsillitis, adenitis, and viral encephalitis.
Identifier: ORPHA:538958
Parent terms: is a Inherited cancer-predisposing lymphoproliferative syndrome; is a Non-severe combined immunodeficiency; is a Immune dysregulation disease with immunodeficiency associated with EBV susceptibility
